# HOXA7 (homeobox A7)

Organism: Homo sapiens
Source: ChEA3 tissue library, liver
Content: genes co-expressed with the factor in samples of this tissue

Co-expressed genes (300):
HOXA6, HOXA9, SNAPC1, BLID, KIAA1549L, HOXB7, CDYL2, HOXA4, HOXA10, AC098826.5, TMEM231, STX6, HOXA5, AC093724.2, CSNK1G1, ZFP90, BDNF, RP11-322E11.6, CEP170, SVIL2P, LINC03124, TMF1, HOXD3, CSNK1A1, HOXB4,
PPP1R2, BRD3OS, TRIOBP, SMURF2, RP11-266K4.1, ZNF512, RCN1, HOXA1, C1QTNF9B, AC092835.2, MYLK4, FOXD3, GPN1, CBR3, RPSAP41, SUGT1P1, H3-7, SMURF2P1, RP11-307N16.6, PRIM2, TSTD3P, AC243587.1, HMGN2P5, PARG, BMS1,
ASB15, HSD3BP5, RIC1, FBXL13, DEFB109D, RP11-848P1.9, AC092798.2, ULK4P2, BEND3P3, ZCCHC18, TNFRSF10D, CENPN, MICB, HAPSTR1, STRIP1, CTTNBP2NL, PTCHD3P1, MRPS31P4, SCAMP1, RP11-55J15.2, MIPEPP3, H3P4, ZNF705A, AC010642.2, SELENON,
SPTLC1P1, RP11-100G15.12, MGAT2, OR2C3, CSPG4P11, RP11-458D21.5, ANKRD7, AC023908.1, CASP8AP2, RP11-346J10.2, H2BP1, RAB40A, VPS11, GNRHR, ATE1OSP, RP11-27I1.4, CD99P1, RP11-727A23.1, RP11-330M2.4, ST3GAL1P1, RP11-77K12.5, AC018804.6, BEND3P1, PCBP2P1, DFFBP1,
RP11-23J9.7, TRPC4, RP11-464D20.2, GLUD1P3, CH17-478G19.2, RP11-274B21.13, RP11-212P7.1, DUXAP8, GPR79P, PARGP1, ZNF705EP, RP11-407P15.1, PFN1P6, RAET1G, AC130709.1, CTD-2666L21.1, H2BP2, ZNRF2P2, RIOX1, PCBP2, RP4-614O4.11, RP11-382B18.5, LMAN1L, BCR, AL365273.1,
RPL13AP25, IDI2, RP11-343C2.9, ENPP7P4, DNAAF4, AC005779.2, ADAMTSL1, MED27, DCP1A, RP11-23J9.6, TEX12, HSFY2, AC010091.1, RP11-611O2.3, AC007228.8, CTD-2547E10.6, RP11-15B24.3, BMS1P4, CTD-2313N18.7, RP11-403I13.9, RP11-885B4.2, OR2A1, RP11-343C2.7, BMS1P21, RP11-248C1.3,
FAM25A, CLCA4, HCG22, XX-FW81066F1.2, BP-2171C21.2, TSSK2, HNRNPCP2, RP11-467J12.4, RP11-84A14.6, YTHDF3, RP11-508N22.9, RPL13P6, RP11-157L3.6, ULK4P1, PFN1P3, RP11-723O4.3, TRIM26BP, SPINK7, RP11-741G21.1, SEC22B, ST13P5, RP11-214K3.25, RP11-475I24.9, RP11-141C7.5, RP11-403I13.4,
MBLAC1, RP11-478C6.2, RP11-342A23.1, RP3-465N24.5, AC007389.1, SCGB1A1, RPL23AP53, CCDC179, PPP1R2P2, AC213203.1, CTD-2285G11.1, RP5-937E21.8, LIAT1, API5P2, CCDC150P1, FAM91A3P, RP11-96L14.7, RPS21P4, UBE2L2, CCPG1, SLC30A5, MED28P7, FADS2B, WASHC2FP, RBBP4P2,
FAM91A1, RPL23AP81, PSPC1P1, OFD1P6Y, RPL23AP34, TSSK1B, RP11-236F9.2, RP13-210D15.4, CATSPERZ, SLC6A21P, CCL27, PGBD4P3, AC010547.9, IMPA1P1, CALML3, RP11-369J21.13, BMS1P3, AC018735.1, RP11-574E24.3, MRPL35P3, HNRNPA1P62, RP11-123K3.4, GLUD1P6, MUC22, RP11-73B2.6,
RPL23AP51, AP002884.2, RP11-1221G12.2, ROCK1, CLDN34, RP3-454G6.2, LINC00674, AC027682.1, CLCP1, RPS10P16, NUS1P2, RP11-25H11.1, HMGN2P38, CSNK2A3, OR10J7P, RP11-206L10.8, HNRNPA1P7, PSMB3P2, GCSHP3, ADRB3, RP11-402G3.3, RP11-104G3.2, ANTXRLP1, RP11-605P22.1, CTC-490E21.12,
SIGLEC22P, RP11-303G3.6, RP11-697N18.3, LA16C-306E5.2, TRGV1, BMS1P7, SMG1P6, ESRRAP2, HMGN2P28, RP11-128B16.5, RP11-10G12.2, RP11-1277A3.2, ENPP7P1, CTC-312O10.2, GS1-259H13.13, OR6M3P, RP5-1065J22.4, SPDYE12, OR5AK2, IGKJ2, HOXB2, PFN1P4, BMS1P22, LDHAL6B, GET1P1,
RP11-834C11.7, ERICH6, OR5BK1P, CTD-2207L17.1, HMGB3P20, RP11-69H7.2, RP11-6B6.3, CFAP99, EEF1DP2, ETDB, FAM238A, RP11-690I21.3, RP11-1281K21.2, LRRC77P, RP11-553K23.2, FBP2, DEFB109B, CDRT15P1, RP11-456N14.6, IFITM4P, TMED11P, FAM25BP, NBPF5P, ANKRD20A17P, RP11-453E17.3
